Organism: Drosophila melanogaster
Source: FlyEnrichr library GO Biological Process GeneRIF
Set type: genes linked to the term through PubMed papers that mention both

Genes (9):
- Set8 (SET domain containing 8)
- His3.3A (Histone H3.3A)
- Su(var)205 (Suppressor of variegation 205)
- Cdk1 (Cyclin-dependent kinase 1)
- p115 (p115)
- PCNA (Proliferating cell nuclear antigen)
- lncRNA:roX1 (long non-coding RNA on the X 1)
- SuUR (Suppressor of Under-Replication)
- Mcm10 (Minichromosome maintenance 10)

Set: DNA replication checkpoint (GO:0000076)
